Organism: Sus scrofa
Source: Gene Ontology annotations
Aspect: molecular function
Evidence codes: IEA electronic annotation; ISS sequence or structural similarity

Genes annotated directly (2):
- PRKAA1 (protein kinase AMP-activated catalytic subunit alpha 1): enables, IEA; ISS
- PRKAA2 (protein kinase AMP-activated catalytic subunit alpha 2): enables, IEA; ISS

GO term: [hydroxymethylglutaryl-CoA reductase (NADPH)] kinase activity
Catalysis of the reaction: [3-hydroxy-3-methylglutaryl-CoA reductase (NADPH)] + ATP = [3-hydroxy-3-methylglutaryl-CoA reductase (NADPH)] phosphate + ADP.
Identifier: GO:0047322
Parent terms: is a protein serine/threonine kinase activity
